# Cardiovirus Infections

Organism: Homo sapiens
Source: DisGeNET, all sources
Class: Disease or Syndrome

Score 0.3 or more (2):
- TNF (tumor necrosis factor)
- PDE12 (phosphodiesterase 12)

Score 0.1 to 0.3 (1):
- IFNAR1 (interferon alpha and beta receptor subunit 1)

Score below 0.1, mostly text-mined (7):
EIF4G1, RBBP6, PRKRA, RBM8A, ZNF415, IFIH1, DHX58

UMLS: C0206617
